Bone Marrow-L2-Transitional B
Homo sapiens, Enrichr library Azimuth 2023

Set type: marker genes of a cell type
Resource: https://azimuth.hubmapconsortium.org/

Genes (9):
ARPP21 CFAP73 HRK APBB2 IGLC6 MME DTX1 IGLC5 AKAP12
